# increased histone H3-K9 dimethylation during G0

Organism: Schizosaccharomyces pombe
Source: PomBase single-locus phenotype annotations

A cellular process phenotype in which dimethylation of lysine at position 9 of histone H3 occurs to a greater extent than normal during G0 phase.

Genes whose perturbation gives this phenotype (5):
- ago1 (argonaute): ago1delta (deletion, transcript expression level) PMID:27984744
- clr4 (histone lysine H3-K9 methyltransferase (Suv39) Clr4): clr4delta (deletion, transcript expression level) PMID:27984744
- dcr1 (dicer): dcr1delta (deletion, transcript expression level) PMID:27984744
- leo1 (RNA polymerase II-associated Paf1 complex protein Leo1): leo1delta (deletion, Chromatin immunoprecipitation experiment) PMID:31315658
- rdp1 (RNA-directed RNA polymerase (RDRC) Rdp1): rdp1delta (deletion, transcript expression level) PMID:27984744

Identifier: FYPO:0007468
Synonyms: increased histone H3 K9 dimethylation during G0; increased histone H3-K9 dimethylation during cell quiescence; increased histone H3-K9 dimethylation during quiescence; increased histone H3K9me2 during G0; increased histone lysine H3 K9 dimethylation during G0
Parent terms: is a abnormal histone H3-K9 methylation
